GO term: central plaque of spindle pole body
Species: Nakaseomyces glabratus CBS 138
Database: Gene Ontology annotations
Description: One of three laminate structures that form the spindle pole body; the central plaque is embedded in the nuclear envelope.
Identifier: GO:0005823
Parent terms: is a cellular anatomical structure; part of spindle pole body
Aspect: cellular component
Evidence codes: IEA electronic annotation

Genes annotated directly (1):
- CAGL0J06798g: located in, IEA
